Disease: cataract
Species: Homo sapiens
Database: Rat Genome Database disease ontology annotations
Description: A lens disease characterized by clouding of the lens inside the eye which leads to a decrease in vision.
Identifier: DOID:83
Synonyms: cataracts; Lens Opacification; lens opacities; lens opacity; membranous cataract; membranous cataracts
Parent terms: is a monogenic disease; is a lens disease
Child terms with annotated genes: Kahrizi syndrome (1); Warburg micro syndrome (4); Vici syndrome (1); Nance-Horan syndrome (1); hypomyelinating leukodystrophy 5 (3); CASGID syndrome (1); cataract 49 (1); cataract 50 with or without glaucoma (1); ITM2B-related cerebral amyloid angiopathy 2 (1); neurodevelopmental disorder with cataracts, poor growth, and dysmorphic facies (1); cataract 47 (2); cataract 48 (1); foveal hypoplasia 1 (1); aniridia 1 (3); adult-onset myofibrillar myopathy 2A (1); Sengers syndrome (3); PHARC syndrome (1); Marinesco-Sjogren syndrome (2); congenital muscular dystrophy with cataracts and intellectual disability (1); cerebrooculofacioskeletal syndrome 2 (1); cerebrooculofacioskeletal syndrome 4 (1); neurodevelopmental disorder with microcephaly, cataracts, and renal abnormalities (1); 3-methylglutaconic aciduria type 7 (2); cataract 6 multiple types (1); cataract 34 multiple types (1); cataract 1 multiple types (1); cataract 27 (2); cataract 4 multiple types (1); cataract 2 multiple types (2); cataract 39 multiple types (1); cataract 42 (1); cataract 18 (1); cataract 12 multiple types (2); cataract 20 multiple types (2); cataract 41 (1); cataract 13 with adult i phenotype (2); cataract 46 juvenile-onset (1); cataract 38 (1); cataract 36 (1); cataract 30 (1); cataract 11 multiple types (2); cataract 16 multiple types (1); cataract 15 multiple types (1); cataract 14 multiple types (1); cataract 5 multiple types (2); cataract 21 multiple types (1); cataract 10 multiple types (1); cataract 43 (1); cataract 7 (2); cataract 45 (1); cataract 19 multiple types (1); cataract 33 (2); cataract 31 multiple types (1); cataract 9 multiple types (2); cataract 44 (1); cataract 22 multiple types (1); cataract 3 multiple types (1); cataract 17 multiple types (1); cataract 23 (1); cataract 40 (1)
Evidence codes: EXP inferred from experiment; IAGP association of genotype and phenotype; IDA direct assay; IEP expression pattern; IMP mutant phenotype; ISO sequence orthology; ISS sequence or structural similarity

Genes annotated directly (143):
- ACVR1 (activin A receptor type 1): ISO PMID:21504908
- ADAM10 (ADAM metallopeptidase domain 10): ISO PMID:23941810
- AFF4 (ALF transcription elongation factor 4): IAGP from ClinVar PMID:25730767
- AKR1B1 (aldo-keto reductase family 1 member B): EXP from CTD PMID:21329682; IMP PMID:21329682; ISO PMID:17444799 | susceptibility, IAGP PMID:24360973 | treatment, ISO PMID:18452283
- ALDH18A1 (aldehyde dehydrogenase 18 family member A1): IAGP from ClinVar PMID:25741868; IAGP PMID:26320891
- ALDH3A1 (aldehyde dehydrogenase 3 family member A1): EXP from CTD PMID:28038895
- ALMS1 (ALMS1 centrosome and basal body associated protein): IAGP from ClinVar PMID:17594715
- ANXA1 (annexin A1): ISO PMID:1385581; ISO PMID:19003866
- ATAD3A (ATPase family AAA domain containing 3A): IAGP from ClinVar PMID:25741868
- ATM (ATM serine/threonine kinase): EXP from CTD PMID:16799786
- ATP2B1 (ATPase plasma membrane Ca2+ transporting 1): EXP from CTD PMID:15003327
- B2M (beta-2-microglobulin): IEP PMID:12567748
- BCOR (BCL6 corepressor): IAGP from ClinVar; IAGP PMID:15004558
- BFSP2 (beaded filament structural protein 2): IAGP from ClinVar | susceptibility, IAGP PMID:10729115
- BRCA2 (BRCA2 DNA repair associated): ISO PMID:16964288
- CACNA1S (calcium voltage-gated channel subunit alpha1 S): IAGP from ClinVar PMID:25741868
- CASP3 (caspase 3): treatment, ISO PMID:23508955
- CASP9 (caspase 9): treatment, ISO PMID:23508955
- CAT (catalase): IEP PMID:15295623 | treatment, ISO PMID:21635889
- CCK (cholecystokinin): ISO PMID:16989746
- CCL11 (C-C motif chemokine ligand 11): ISO PMID:23049540
- CDKN1B (cyclin dependent kinase inhibitor 1B): ISO PMID:12036912; ISO PMID:17030811; ISO PMID:30893315
- CHRNA3 (cholinergic receptor nicotinic alpha 3 subunit): IAGP from ClinVar PMID:25741868
- CLOCK (clock circadian regulator): ISO PMID:21149897
- COL11A1 (collagen type XI alpha 1 chain): IAGP from ClinVar PMID:10486316; IAGP from ClinVar PMID:16199547
- COL18A1 (collagen type XVIII alpha 1 chain): IAGP from ClinVar PMID:12415512
- COL2A1 (collagen type II alpha 1 chain): EXP from CTD PMID:8317498; IAGP from ClinVar; IAGP from ClinVar PMID:20179744; 1 more
- COL4A1 (collagen type IV alpha 1 chain): IAGP from ClinVar; IAGP from ClinVar PMID:16598045
- COL5A1 (collagen type V alpha 1 chain): IAGP from ClinVar PMID:25741868
- CRYAA (crystallin alpha A): EXP from CTD PMID:9467006; IAGP from ClinVar PMID:17937925; IAGP from ClinVar PMID:22045060; 3 more
- CRYAB (crystallin alpha B): EXP from CTD PMID:11577372; ISO PMID:19120020
- CRYBA1 (crystallin beta A1): IAGP from ClinVar PMID:11006214; IAGP PMID:20142846; IAGP PMID:21850182; 5 more
- CRYBA2 (crystallin beta A2): IAGP from ClinVar PMID:25741868
- CRYBA4 (crystallin beta A4): ISO PMID:10726880
- CRYBB1 (crystallin beta B1): EXP from CTD PMID:12360425; IAGP PMID:12360425
- CRYBB2 (crystallin beta B2): IAGP PMID:11424921 | susceptibility, IAGP PMID:9158139
- CRYGC (crystallin gamma C): EXP from CTD PMID:10914683 | susceptibility, IAGP PMID:10521291
- CRYGD (crystallin gamma D): EXP from CTD PMID:30242128
- CRYGS (crystallin gamma S): EXP from CTD PMID:16141006; IAGP from ClinVar PMID:25741868
- CTDP1 (CTD phosphatase 1): IAGP from ClinVar PMID:14517542; IAGP from ClinVar PMID:25741868
- CTH (cystathionine gamma-lyase): ISO PMID:15683713
- CYP27B1 (cytochrome P450 family 27 subfamily B member 1): IAGP from ClinVar PMID:25741868
- DDX3X (DEAD-box helicase 3 X-linked): IAGP from ClinVar PMID:25741868
- DMD (dystrophin): IAGP from ClinVar PMID:25741868 | disease progression, ISO PMID:25489223
- DYNC1H1 (dynein cytoplasmic 1 heavy chain 1): IAGP from ClinVar PMID:18466635; IAGP from ClinVar PMID:25741868
- EP300 (EP300 lysine acetyltransferase): IAGP from ClinVar PMID:25741868
- EPM2A (EPM2A glucan phosphatase, laforin): IAGP from ClinVar PMID:25741868
- ERCC2 (ERCC excision repair 2, TFIIH core complex helicase subunit): ISO PMID:25951169
- ERCC6 (ERCC excision repair 6, chromatin remodeling factor): EXP from CTD PMID:18628313; IAGP from ClinVar PMID:18628313
- FAM177A1 (family with sequence similarity 177 member A1): IAGP from ClinVar PMID:25741868
- FAS (Fas cell surface death receptor): IAGP from ClinVar PMID:28492532; IEP PMID:12658358
- FBN1 (fibrillin 1): IAGP from ClinVar PMID:10533071
- FDFT1 (farnesyl-diphosphate farnesyltransferase 1): ISO PMID:16440058
- FDXR (ferredoxin reductase): IAGP from ClinVar PMID:25741868
- FGF2 (fibroblast growth factor 2): IEP PMID:19491954
- G6PD (glucose-6-phosphate dehydrogenase): treatment, ISO PMID:24886740
- GALK1 (galactokinase 1): EXP from CTD PMID:7670469; IAGP PMID:7670469
- GALT (galactose-1-phosphate uridylyltransferase): ISO PMID:31845342 | ameliorates, IMP PMID:34964137
- GATA6 (GATA binding protein 6): IAGP from ClinVar PMID:25741868
- GCNT2 (glucosaminyl (N-acetyl) transferase 2 (I blood group)): IAGP PMID:15161861
- GEMIN4 (gem nuclear organelle associated protein 4): IAGP from ClinVar PMID:25741868
- GFAP (glial fibrillary acidic protein): IAGP from ClinVar PMID:25741868
- GFER (growth factor, augmenter of liver regeneration): IAGP from ClinVar PMID:28492532
- GJA3 (gap junction protein alpha 3): IAGP from ClinVar PMID:25741868; ISO PMID:16271086
- GJA8 (gap junction protein alpha 8): EXP from CTD PMID:9497259; IAGP from ClinVar PMID:21779674; IAGP PMID:9497259; 2 more
- GPX1 (glutathione peroxidase 1): ISO PMID:23194826
- GSR (glutathione-disulfide reductase): IEP PMID:947404 | treatment, ISO PMID:24530554
- GSTM1 (glutathione S-transferase mu 1): susceptibility, IAGP PMID:7781744
- GSTT1 (glutathione S-transferase theta 1): susceptibility, IAGP PMID:20335620
- HSF4 (heat shock transcription factor 4): IAGP PMID:12089525
- IFNG (interferon gamma): ISO PMID:8188461
- IL18 (interleukin 18): ISO PMID:18006521; ISO PMID:21591858
- ILDR1 (immunoglobulin like domain containing receptor 1): IAGP from ClinVar PMID:24033266
- INPP5K (inositol polyphosphate-5-phosphatase K): IAGP from ClinVar PMID:25741868
- KIF11 (kinesin family member 11): IAGP from ClinVar PMID:25741868
- KIF1A (kinesin family member 1A): IAGP from ClinVar PMID:25741868
- KLHL15 (kelch like family member 15): IAGP from ClinVar PMID:25741868
- KRAS (KRas proto-oncogene, GTPase): IAGP from ClinVar PMID:25741868
- LIG3 (DNA ligase 3): IAGP from ClinVar PMID:25741868
- LIM2 (lens intrinsic membrane protein 2): EXP from CTD PMID:11917274; IAGP from ClinVar PMID:25741868; ISS from MouseDO | onset, IAGP PMID:11917274
- LSS (lanosterol synthase): IAGP PMID:26200341; ISO PMID:16440058; ISS from MouseDO
- MAF (MAF bZIP transcription factor): IAGP PMID:11772997; IAGP PMID:24664492; ISO PMID:17374726
- MAP2K1 (mitogen-activated protein kinase kinase 1): ISO PMID:11222509
- MED27 (mediator complex subunit 27): IAGP from ClinVar PMID:25741868
- MIP (major intrinsic protein of lens fiber): EXP from CTD PMID:10802646; IAGP PMID:10802646
- MIR221 (microRNA 221): EXP from CTD PMID:30926320
- MMAA (metabolism of cobalamin associated A): IAGP from ClinVar PMID:25741868
- MMACHC (metabolism of cobalamin associated C): IAGP from ClinVar PMID:19370762
- MMP3 (matrix metallopeptidase 3): IEP PMID:17062942
- MORC2 (MORC family CW-type zinc finger 2): IAGP from ClinVar PMID:25741868
- MT-TS2 (mitochondrially encoded tRNA serine 2 (AGU/C)): IAGP from ClinVar PMID:25741868
- MTHFR (methylenetetrahydrofolate reductase): susceptibility, IAGP PMID:16310481
- MVK (mevalonate kinase): IAGP from ClinVar PMID:10369261
- MYH9 (myosin heavy chain 9): IAGP from ClinVar; IAGP from ClinVar PMID:11023810; IAGP from ClinVar PMID:25741868
- NDRG2 (NDRG family member 2): EXP from CTD PMID:22043305
- NFE2L2 (NFE2 like bZIP transcription factor 2): disease progression, IAGP PMID:20064547
- NHLRC1 (NHL repeat containing E3 ubiquitin protein ligase 1): IAGP from ClinVar PMID:12958597
- NLRP3 (NLR family pyrin domain containing 3): IAGP from ClinVar PMID:11992256
- NMNAT1 (nicotinamide nucleotide adenylyltransferase 1): IAGP from ClinVar PMID:20301475
- NOTCH1 (notch receptor 1): IAGP from ClinVar PMID:25741868
- NR3C1 (nuclear receptor subfamily 3 group C member 1): ISO PMID:12714641
- NTRK1 (neurotrophic receptor tyrosine kinase 1): IAGP from ClinVar PMID:10982191
- NUP188 (nucleoporin 188): IAGP from ClinVar PMID:25741868
- OCRL (OCRL inositol polyphosphate-5-phosphatase): IAGP from ClinVar PMID:21031565
- OGG1 (8-oxoguanine DNA glycosylase): susceptibility, IAGP PMID:22306120
- P3H2 (prolyl 3-hydroxylase 2): IAGP from ClinVar PMID:24172257
- PAX6 (paired box 6): EXP from CTD PMID:30221735; IAGP from ClinVar PMID:12634864; IMP PMID:10954416; 2 more
- PEX7 (peroxisomal biogenesis factor 7): IAGP from ClinVar PMID:25741868
- PITX2 (paired like homeodomain 2): IAGP from ClinVar; IAGP from ClinVar PMID:15378534; IAGP from ClinVar PMID:25741868; 1 more
- PITX3 (paired like homeodomain 3): EXP from CTD PMID:16565358; IAGP PMID:15665340
- PON1 (paraoxonase 1): IEP PMID:19439227
- PTEN (phosphatase and tensin homolog): ISO PMID:24270425
- RAB3GAP1 (RAB3 GTPase activating protein catalytic subunit 1): IAGP from ClinVar PMID:25741868
- RAG1 (recombination activating 1): IAGP from ClinVar PMID:11133745
- RHO (rhodopsin): IAGP from ClinVar PMID:10967073
- RHOA (ras homolog family member A): IAGP from ClinVar PMID:25741868
- SARS2 (seryl-tRNA synthetase 2, mitochondrial): IAGP from ClinVar PMID:17576681; IAGP from ClinVar PMID:25741868
- SIL1 (SIL1 nucleotide exchange factor): IAGP from ClinVar PMID:32581362
- SLC19A2 (solute carrier family 19 member 2): IAGP from ClinVar PMID:19643445
- SLC2A1 (solute carrier family 2 member 1): ISO PMID:11222509
- SLC2A3 (solute carrier family 2 member 3): ISO PMID:12882795
- SLC33A1 (solute carrier family 33 member 1): EXP from CTD PMID:22243965
- SLC4A4 (solute carrier family 4 member 4): EXP from CTD PMID:18614622
- SLC7A8 (solute carrier family 7 member 8): IAGP from ClinVar PMID:25741868
- SLC9A1 (solute carrier family 9 member A1): ISO PMID:22407349
- SOD1 (superoxide dismutase 1): IDA PMID:16254550; IEP PMID:23970468; ISO PMID:19324844 | susceptibility, IAGP PMID:21921984
- SPG7 (SPG7 matrix AAA peptidase subunit, paraplegin): IAGP from ClinVar PMID:25741868
- SYN1 (synapsin I): IAGP from ClinVar PMID:15071120
- TALDO1 (transaldolase 1): IAGP from ClinVar PMID:25741868
- TDRD7 (tudor domain containing 7): EXP from CTD PMID:21436445; IAGP from ClinVar
- TGFBI (transforming growth factor beta induced): IAGP from ClinVar PMID:11923233
- TP53 (tumor protein p53): ISO PMID:21504908
- TRPV4 (transient receptor potential cation channel subfamily V member 4): IAGP from ClinVar PMID:25741868
- UBE3B (ubiquitin protein ligase E3B): IAGP from ClinVar PMID:25741868
- VIM (vimentin): EXP from CTD PMID:19126778
- VLDLR (very low density lipoprotein receptor): IAGP from ClinVar PMID:25741868
- VPS4A (vacuolar protein sorting 4 homolog A): IAGP from ClinVar PMID:25741868
- WFS1 (wolframin ER transmembrane glycoprotein): IAGP from ClinVar PMID:11244483 | onset, ISO PMID:28860598
- WRN (WRN RecQ like helicase): IAGP from ClinVar PMID:20443122
- XDH (xanthine dehydrogenase): treatment, ISO PMID:25860848
- XRCC1 (X-ray repair cross complementing 1): ISO PMID:18334943
- XYLT2 (xylosyltransferase 2): IAGP from ClinVar PMID:26027496
- ZNF91 (zinc finger protein 91): IAGP from ClinVar PMID:25741868

Genes annotated directly: IAGP from ClinVar (12):
- SNRNP200 (small nuclear ribonucleoprotein U5 subunit 200)
- FAT4 (FAT atypical cadherin 4)
- ANKRD11 (ankyrin repeat domain 11)
- ELOVL4 (ELOVL fatty acid elongase 4)
- COL1A2 (collagen type I alpha 2 chain)
- SCAPER (S-phase cyclin A associated protein in the ER)
- PEX11B (peroxisomal biogenesis factor 11 beta)
- NFIA (nuclear factor I A)
- SLC35A2 (solute carrier family 35 member A2)
- CHD7 (chromodomain helicase DNA binding protein 7)
- CRYBB3 (crystallin beta B3)
- PRPS1 (phosphoribosyl pyrophosphate synthetase 1)

Genes annotated directly: ISS from MouseDO (7):
- CRYGA (crystallin gamma A)
- DNASE2B (deoxyribonuclease 2 beta)
- GCLC (glutamate-cysteine ligase catalytic subunit)
- PANK4 (pantothenate kinase 4 (inactive))
- SORD (sorbitol dehydrogenase)
- TRPM3 (transient receptor potential cation channel subfamily M member 3)
- VPS13B (vacuolar protein sorting 13 homolog B)

Shown not to apply (3):
- CAT : no association, IEP PMID:11408722
- GSTM1 : no association, IAGP PMID:8631631
- GSTT1 : no association, IAGP PMID:22876127

Further genes annotated to more specific terms (77):
EPG5, JAM3, RDH11, HYCC1, PIK3C2A, FGFR1, OPA3, AGK, EPHA2, VSX2, GLS, MSMO1, ABHD12, HSPA1B, ERCC1, GHR, SLC16A12, UNC45B, SLC16A12-AS1, ITM2B, MT2A, SIX6, SIPA1L3, RAB3GAP2, HDLBP,
TKFC, ARHGAP35, MIR184, SLC39A13, RAB18, BFSP1, PSMC3, CRYGB, RYR1, BFSP2-AS1, NAT2, LEMD2, ELP4, ARHGAP5, TUBB3, DNMBP, CAV1, SUPT7L, SOD2, POR, EIF2A, SIRT1, FEZF2, IGSF10, NHS,
ARV1, TBC1D20, FTL, GSTP1, CHMP4B, FOXE3, GBF1, FTO, FAR1, WT1, KLB, STAG3, FYCO1, KCNA4, ARL2, DKC1, MIR204, EYA1, ESR1, COPB1, SMAD4, IARS2, CLPB, INTS1, NACC1,
SRD5A3, HPCAL1
